Transcription factor: IRF2 (interferon regulatory factor 2)
Species: Homo sapiens
Database: ChEA3 tissue library, adipose
Content: genes co-expressed with the factor in samples of this tissue

Co-expressed genes (300):
ACTRT3, CFAP91, RNF103-CHMP3, LRRC37A11P, RP11-175P19.2, CLEC18A, IZUMO1, CLVS1, MFAP1, FBXL9P, NPHP3-ACAD11, CEP63, MEFV, SLC2A3P1, ZSWIM7, AURKB, TAF5L, AGAP2, NLGN1, SULT1C4, ABT1, LRFN3, ARHGEF3, FAM135A, NEK4,
BAK1, GRIA3, ZFAND4, SERHL2, PAGR1, MTCO3P12, COL28A1, DCAF16, SMOX, RP11-252A24.2, KLHL30, FAM76B, CHORDC1, ARHGAP42, FEM1B, XRRA1, NEK5, SAP30BP, WDR75, WASL, TIPE1, POLR2D, ENY2, RTN1, SYT17,
FAM111A, POLDIP3, OBSCN, GTF3C5, NEMF, SULT1A4, RAB11FIP2, CAPRIN2, HSPA2, YTHDF2, CCM2, PRKCI, ZNF37BP, PFAS, TRAPPC12, FLT4, RAB2B, USP40, LMOD3, ACP1, CPAMD8, SETD2, FECH, YY1, NECTIN3,
RBM15B, BAG4, COG3, MANBA, RASA1, SLC8A1, DDX60L, NSD1, ZNF397, EVI5, CHD2, MAN1C1, RNF169, TM2D1, MACC1, SLC31A2, TARDBP, SLC25A24, CD55, ATG2A, RNF7, SHANK1, VPS36, CABLES1, PAWR,
SHOC2, MECP2, ZBTB4, MICALL1, TMEM94, GNA13, NOCT, RC3H1, UNC45A, FAM3A, MRPL42, PITPNA, TEX261, PPP4R3B, VPS53, H2AX, FYN, MVB12A, KANK4, MBNL3, GADD45GIP1, TOP2B, TPCN1, FXR2, PURA,
CLIC5, ARPC2, SNCA, CDIPT, LUZP1, PPP1R12A, LCMT2, AAMP, HEATR5A, STMN1, NRBP1, C3orf62, RASAL2, ATP5MC3, NBR1, DDI2, ERP29, HSPA4, CHD8, RBL2, IQSEC1, LEPR, CCAR1, YIPF4, RBBP7,
UBAP2, RBBP4, THRA, OPA1, SRSF3, KDM5C, IHO1, XPO1, GTF3A, HGSNAT, GABARAPL1, LRRFIP1, RABGGTB, IGHVII-30-43, DCLK1, COG8, ZNF512, MPEG1, SNHG32, STAT6, DDX39B, MAPK1, KDELR1, NADK, HNRNPA1P54,
SCAND3, RBM39, BIN1, GPR176, WDR13, PPP1R12C, TSC22D1, TRMT44, MRTFB, ZNF26, ZC3H11A, MTPN, PTGFRN, NUP98, CPSF2, PHOSPHO1, PODXL, TRIM25, SORBS3, CHST5, RPL30P14, HPRT1P3, ATP2B1, RPL3, MRM3P2,
RP11-753E22.2, HINT3, RP4-775C13.2, IGHVII-43-1D, RPL17P12, ZYXP1, USP8, IGHVII-40-1, RP11-600G3.1, TJP1, RP11-496D1.2, RPL7P29, AC099799.1, AC137675.1, RP11-101B14.1, IGHV3-37, RP11-810P12.6, RP4-673D20.5, AC006133.3, OR6C2, EIF4A1P13, RP11-474C8.3, RP11-1236K1.11, RP11-267M23.5, RP11-160C18.5,
TRAPPC2P5, RP11-432M8.7, BORCS8P1, TRDJ1, RP11-932O9.3, GU182351.6, RP11-45J1.1, KMT2D, ELOCP20, RP5-964H19.4, OR5BM1P, BNIP3P32, RP1-154J13.2, RP11-567B20.1, AL645922.1, CR753845.1, AC087651.2, RP11-292I17.1, PRYP4, CTD-2151A2.3, RP11-813B8.2, AC005176.3, RP11-601H16.1, AP000859.4, RP5-1014O16.1,
IGLVV-66, DEFB112, RP11-356K22.1, RP11-572C15.3, RP11-275O4.4, GTF2IP22, SS18L2P1, OR2AQ1P, GU182351.11, RP11-265D20.1, GU182339.12, GU182347.12, RP11-529A4.5, CHEK2P4, RP5-1051D14.2, RP11-312B18.1, USP9YP11, RP11-167P23.4, SSU72L1, RP11-450H5.4, CH17-212P11.6, RP11-536C10.15, DEFB114, OR4C11, RP11-2G1.3,
RPS29P13, RP6-166C19.16, RP11-1118M6.2, COX6CP11, RP1-223D17.1, TMEM167AP1, RP11-521D12.4, CFTRP1, IGLJ4, ABHD17AP7, RP11-118M12.1, RP11-386B13.1, RP11-340I6.11, RP11-666A1.7, RP11-641A6.8, RP11-365P13.6, KRTAP21-3, RBMY1KP, RP11-683L23.6, RP11-5C23.4, AC137527.2, RPS28P8, RP11-1299A16.1, RP11-1J4.1, IGLV3-4
